Organism: Homo sapiens
Source: miEAA, miRTarBase mature

microRNAs (58):
hsa-miR-122-5p, hsa-miR-1250-3p, hsa-miR-1273h-3p, hsa-miR-1281, hsa-miR-1304-3p, hsa-miR-140-3p, hsa-miR-143-5p, hsa-miR-145-5p, hsa-miR-153-5p, hsa-miR-1825, hsa-miR-199a-5p, hsa-miR-199b-5p, hsa-miR-21-5p, hsa-miR-2115-5p, hsa-miR-3135b, hsa-miR-3149, hsa-miR-3158-5p, hsa-miR-3166, hsa-miR-3190-5p, hsa-miR-3529-5p, hsa-miR-3652, hsa-miR-3674, hsa-miR-379-5p, hsa-miR-3926, hsa-miR-4418,
hsa-miR-4428, hsa-miR-4430, hsa-miR-4438, hsa-miR-4451, hsa-miR-4537, hsa-miR-4643, hsa-miR-4650-3p, hsa-miR-4717-3p, hsa-miR-4771, hsa-miR-4772-3p, hsa-miR-499b-5p, hsa-miR-500b-3p, hsa-miR-504-3p, hsa-miR-509-3-5p, hsa-miR-509-5p, hsa-miR-5195-3p, hsa-miR-548s, hsa-miR-5693, hsa-miR-5698, hsa-miR-590-3p, hsa-miR-624-3p, hsa-miR-6499-3p, hsa-miR-6504-3p, hsa-miR-6720-3p, hsa-miR-6722-5p,
hsa-miR-6746-3p, hsa-miR-6758-3p, hsa-miR-6807-5p, hsa-miR-6832-5p, hsa-miR-6879-3p, hsa-miR-6890-3p, hsa-miR-7151-3p, hsa-miR-942-3p

microRNA set: SLC16A10
